Relations of Homo sapiens PDE6D in curated interaction databases, through Pathway Commons

PDE6D interacts with A2M (BioGRID) [PMID 33961781]; ABHD10 (DIP) [PMID 26455799]; AIFM1 (DIP) [PMID 26455799]; ALB (BioGRID) [PMID 33961781]; APOA1 (BioGRID) [PMID 33961781]; ARL15 (IntAct/BioGRID/HPRD) [PMID 16169070, 32296183]; ARL16 (IntAct/BioGRID) [PMID 25416956, 31515488, 32296183]; ARL2 (BIND/IntAct/BioGRID/HPRD) [PMID 10518933, 11980706, 16189514, 18588884, 21516116, 25416956 and 4 more]; ARL2BP (DIP) [PMID 26455799]; ARL3 (IntAct/DIP/BioGRID/HPRD) [PMID 10518933, 16169070, 18588884, 26455799, 30257685, 32296183 and 2 more]; C3 (BioGRID) [PMID 33961781]; C6orf141 (IntAct/BioGRID) [PMID 28514442]; CDC42 (IntAct/BioGRID/HPRD) [PMID 16169070]; CETN3 (IntAct/BioGRID/HPRD) [PMID 16169070]; CFAP36 (DIP) [PMID 26455799]; COPS5 (IntAct/BioGRID) [PMID 21145461]; CUL1 (IntAct/BioGRID) [PMID 21145461]; DNAAF9 (DIP) [PMID 26455799]; DNAJC11 (IntAct/BioGRID) [PMID 28514442]; E2F1 (BIND) [PMID 12808131]; FAM219A (IntAct/BioGRID/HPRD) [PMID 16169070, 33961781]; FBXL20 (BioGRID) [PMID 33961781]; FBXO10 (IntAct/BioGRID) [PMID 30257685, 33961781]; FGB (BioGRID) [PMID 33961781]; FGG (BioGRID) [PMID 33961781].
PDE6D interacts with GNAI1 (HPRD) [PMID 11980706]; GNB2 (IntAct) [PMID 30257685]; GRK1 (HPRD) [PMID 16473576]; GRK7 (HPRD) [PMID 16473576]; HNF4A (BIND) [PMID 14988562]; HP (BioGRID) [PMID 33961781]; HPX (BioGRID) [PMID 33961781]; HRAS (BioGRID/HPRD) [PMID 11786539, 11980706]; INPP5E (IntAct/BioGRID) [PMID 27173435, 30257685, 33961781]; IRF2BP1 (BioGRID) [PMID 33961781]; KRAS (IntAct/DIP) [PMID 23698361]; LMNA (BioGRID) [PMID 33961781]; LMNB1 (BioGRID) [PMID 33961781]; LMNB2 (IntAct/BioGRID) [PMID 30257685, 33961781]; MAX (BIND) [PMID 12808131]; MYC (BIND) [PMID 12808131]; NCOA6 (BioGRID) [PMID 35831314]; NIM1K (IntAct/BioGRID) [PMID 32707033]; ORM1 (BioGRID) [PMID 33961781]; OTP (IntAct/BioGRID) [PMID 32296183]; PDE6A (HPRD) [PMID 10373499]; PDE6B (HPRD) [PMID 10373499]; PPP2R5A (BioGRID) [PMID 33961781]; PPP2R5B (BioGRID) [PMID 33961781]; PSMD10 (BioGRID) [PMID 33961781].
PDE6D interacts with PTGIR (BioGRID/HPRD) [PMID 16527812]; RAB13 (IntAct/BioGRID/HPRD) [PMID 9712853]; RAB18 (IntAct/BioGRID/HPRD) [PMID 16169070]; RAB28 (IntAct/BioGRID) [PMID 27173435, 30257685, 33961781]; RAB8A (HPRD) [PMID 16473576]; RAD23A (IntAct/BioGRID/HPRD) [PMID 16189514]; RAP1A (IntAct/BioGRID/HPRD) [PMID 11786539, 11980706, 30257685]; RAP2B (BioGRID/HPRD) [PMID 11786539]; RASA1 (HPRD) [PMID 11786539]; RHEB (IntAct/DIP/BioGRID/HPRD) [PMID 11980706, 23698361]; RHOA (BioGRID/HPRD) [PMID 11786539]; RHOB (BioGRID/HPRD) [PMID 11786539]; RND1 (BioGRID/HPRD) [PMID 11786539, 11980706]; RPGR (IntAct/BioGRID/HPRD) [PMID 9990021, 23559067, 27173435, 28514442, 30257685, 33961781]; RPL23 (DIP) [PMID 26455799]; RPS27A (DIP) [PMID 26455799]; SERPINA1 (BioGRID) [PMID 33961781]; SERPINA3 (BioGRID) [PMID 33961781]; SMAD4 (BioGRID) [PMID 35831314]; SUN1 (BioGRID) [PMID 33961781]; SYNE1 (BioGRID) [PMID 33961781]; SYNE2 (BioGRID) [PMID 33961781]; TAF1 (BIND) [PMID 12808131]; TALDO1 (IntAct/BioGRID) [PMID 26186194, 28514442]; TBC1D10A (IntAct/BioGRID) [PMID 30257685, 33961781].
PDE6D interacts with TF (BioGRID) [PMID 33961781]; TXNL4A (BioGRID) [PMID 33961781]; UBA52 (DIP) [PMID 26455799]; UBB (DIP) [PMID 26455799]; UBC (DIP) [PMID 26455799]; UBL3 (BioGRID) [PMID 33961781]; UNC119 (DIP) [PMID 26455799]; UNC119B (DIP) [PMID 26455799]; YWHAB (DIP/BioGRID) [PMID 26455799, 35271311]; YWHAG (DIP) [PMID 26455799]; YWHAH (DIP) [PMID 26455799]; YWHAQ (DIP) [PMID 26455799]; YWHAZ (DIP) [PMID 26455799].
PDE6D is in a complex with INPP5E (CORUM) [PMID 27554114]; RPGR (CORUM) [PMID 27554114].